albinism
Homo sapiens, Harmonizome dataset GeneRIF Biological Term Annotations

An abnormal reduction in the amount of pigmentation (reduced or absent) of skin, hair and eye (iris and retina). (Human Phenotype Ontology, HP_0001022)

Set type: biological term
Association: gene-biological term associations from literature-supported statements describing functions of genes
Measurement: association by literature curation

Genes (11):
SLC38A8 FRMD7 G6PC3 GPR143 SLC45A2 AP3B1 MC1R TYR TYRP1 OCA2 SLC24A5
